GO term: positive regulation of natural killer cell activation
Species: Sus scrofa
Database: Gene Ontology annotations
Description: Any process that activates or increases the frequency, rate or extent of natural killer cell activation.
Identifier: GO:0032816
Synonyms: positive regulation of NK cell activation; up regulation of natural killer cell activation; up-regulation of natural killer cell activation; upregulation of natural killer cell activation
Parent terms: is a regulation of natural killer cell activation; is a positive regulation of lymphocyte activation
Regulates: positively regulates natural killer cell activation
Child terms with annotated genes: positive regulation of natural killer cell proliferation (3); positive regulation of natural killer cell differentiation (4)
Aspect: biological process
Evidence codes: IEA electronic annotation

Genes annotated directly: involved in, IEA (4):
TYROBP, IL12B, IL12A, RASGRP1

Further genes annotated to more specific terms (5):
GAS6, IL23A, AXL, ZBTB1, IL18
